# Mediator complex (mouse)

Organism: Mus musculus
Source: Enrichr library CORUM
Set type: subunits of a protein complex or assembly
Resource: http://mips.helmholtz-muenchen.de/genre/proj/corum/

Genes (16):
- Brd4 (bromodomain containing 4)
- Ccnc (cyclin C)
- Gm5898 (predicted gene 5898)
- Gm7107 (predicted gene 7107)
- Gm9434 (predicted gene 9434)
- Med1 (mediator complex subunit 1)
- Med12 (mediator complex subunit 12)
- Med14 (mediator complex subunit 14)
- Med16 (mediator complex subunit 16)
- Med17 (mediator complex subunit 17)
- Med21 (mediator complex subunit 21)
- Med23 (mediator complex subunit 23)
- Med24 (mediator complex subunit 24)
- Med6 (mediator complex subunit 6)
- Med7 (mediator complex subunit 7)
- Usp49 (ubiquitin specific peptidase 49)
